Organism: Homo sapiens
Source: miEAA, NPInter mature

microRNAs (6):
- hsa-miR-129-2-3p
- hsa-miR-196b-3p
- hsa-miR-196a-3p
- hsa-miR-19b-1-5p
- hsa-miR-454-3p
- hsa-miR-19a-3p

microRNA set: SPTSSA
